Gene set: MP_ABNORMAL_VAGUS_NERVE_TOPOLOGY
Species: Mus musculus
Database: MSigDB 2026.2.Mm, Mammalian Phenotype Ontology
Description: abnormal position of the vagus nerve
Exact source: MP:0013837

Members (6):
Morc2a, B9d2, Cfap53, Atg16l1, Gm5544, Rpgrip1l
